# Senior-Loken syndrome 7

Organism: Homo sapiens
Source: Rat Genome Database disease ontology annotations
Evidence codes: IAGP association of genotype and phenotype

A Senior-Loken syndrome that has material basis in homozygous or compound heterozygous mutation in the SDCCAG8 gene on chromosome 1q43.

Genes annotated directly (1):
- SDCCAG8 (SHH signaling and ciliogenesis regulator SDCCAG8): IAGP from ClinVar; IAGP from OMIM; IAGP from ClinVar PMID:16199547; 5 more

Identifier: DOID:0061281
Synonyms: SLSN7
Parent terms: is a Senior-Loken syndrome; is a retinal degeneration
